Organism: Rattus norvegicus
Source: Rat Genome Database disease ontology annotations
Evidence codes: ISO sequence orthology; ISS sequence or structural similarity

Genes annotated directly (1):
- Prkar1a (protein kinase cAMP-dependent type I regulatory subunit alpha): ISO from OMIM; ISO from ClinVar PMID:10973256; ISO from CTD PMID:27825928; 1 more

Further genes annotated to more specific terms (1):
- Myh8 (myosin heavy chain 8)

Disease: Carney complex
A syndrome characterized by myxomas, spotty pigmentation of the skin and endocrine overactivity.
Identifier: DOID:0050471
Synonyms: CAR; Carney complex, type 1; Carney complex, type 2; Carney complex, type I; Carney complex, type II; Carney Myxoma Endocrine Complex
Parent terms: is a autosomal dominant disease; is a syndrome; is a Skin Abnormalities; is a Myxoma; is a Multiple Abnormalities
Child terms with annotated genes: Carney Complex Variant (1)
